IL1RAPL1 (Homo sapiens): relations recorded in MSigDB transcription factor motif sets

IL1RAPL1 has its expression controlled by AR; ATF2; ATF6; BPTF; CDX2; CEBPA; CREB1; CUX1; DBP; EN1; FOXO1; FOXO3; FOXO4; GATA1; HAND1; HIF1A; HOXA4; HSF2; IRF1; IRF8; LEF1; MAZ; MECOM; MEF2A; MSX1.
IL1RAPL1 has its expression controlled by MYB; MYC; MYCN; NF1; NFIL3; NKX2-1; NR1H4; NR3C1; ONECUT1; PAX4; PBX1; PITX2; POU1F1; POU2F1; POU3F2; POU6F1; PTF1A; REL; RELA; RUNX2; SMAD1; SREBF1; STAT1; STAT2; STAT5A.
IL1RAPL1 has its expression controlled by STAT6; TCF3; TFCP2; VSX1; XBP1; ZEB1; ZHX2.